Disease: spondyloepimetaphyseal dysplasia, Genevieve-type
Species: Rattus norvegicus
Database: Alliance of Genome Resources disease annotations
Description: A spondyloepimetaphyseal dysplasia that is characterized by infantile-onset severe developmental delay and skeletal dysplasia, including short stature, premature carpal ossification, platyspondyly, longitudinal metaphyseal striations, and small epiphyses and has material basis in homozygous or compound heterozygous mutation in the NANS gene on chromosome 9q22.
Identifier: DOID:0080576
Synonyms: NANS deficiency; SEMDG; SEMD, Genevieve type
Parent terms: is a autosomal recessive disease; is a spondyloepimetaphyseal dysplasia; is a intellectual disability; is a microcephaly; is a Hirsutism; is a Ataxia
Evidence codes: IEA electronic annotation

Associated genes (1):
- Nans (N-acetylneuraminate synthase): implicated via orthology, IEA based on NANS (Hsa)
